Organism: Homo sapiens
Source: miEAA, miRPathDB GO Molecular function mature

microRNAs (9):
hsa-miR-100-5p, hsa-miR-106b-3p, hsa-miR-155-5p, hsa-miR-26b-5p, hsa-miR-410-5p, hsa-miR-422a, hsa-miR-4638-3p, hsa-miR-589-5p, hsa-miR-99a-5p

microRNA set: oxidoreductase activity
